# PD134611

Organism: Homo sapiens
Source: Probes & Drugs

Targets (4):
- EGFR (epidermal growth factor receptor): cellular pActivity 7.4
- PTGS1 (prostaglandin-endoperoxide synthase 1): biochemical pActivity 7.05
- PTGS2 (prostaglandin-endoperoxide synthase 2): biochemical pActivity 5.85
- PTK2 (protein tyrosine kinase 2): biochemical pActivity 5.46
